ZFC3H1
Homo sapiens, Enrichr library BioPlex 2017

Set type: proteins that physically interact with the named protein or belong to its complex
Resource: http://bioplex.hms.harvard.edu/

Genes (48):
- ANGEL2 (angel homolog 2)
- ANKHD1-EIF4EBP3 (ANKHD1-EIF4EBP3 readthrough)
- BUB3 (BUB3 mitotic checkpoint protein)
- C1D (C1D nuclear receptor corepressor)
- CARNMT1 (carnosine N-methyltransferase 1)
- CUL7 (cullin 7)
- DCAF1 (DDB1 and CUL4 associated factor 1)
- DHX30 (DExH-box helicase 30)
- ERCC1 (ERCC excision repair 1, endonuclease non-catalytic subunit)
- ERCC4 (ERCC excision repair 4, endonuclease catalytic subunit)
- EXOSC7 (exosome component 7)
- FBXW8 (F-box and WD repeat domain containing 8)
- GPN3 (GPN-loop GTPase 3)
- HNRNPCL1 (heterogeneous nuclear ribonucleoprotein C like 1)
- LARP1 (La ribonucleoprotein 1, translational regulator)
- MAPK9 (mitogen-activated protein kinase 9)
- MKRN2 (makorin ring finger protein 2)
- MOV10 (Mov10 RNA helicase)
- MRPS11 (mitochondrial ribosomal protein S11)
- MRPS14 (mitochondrial ribosomal protein S14)
- MRPS23 (mitochondrial ribosomal protein S23)
- MRPS24 (mitochondrial ribosomal protein S24)
- MRPS31 (mitochondrial ribosomal protein S31)
- MRPS35 (mitochondrial ribosomal protein S35)
- MRPS5 (mitochondrial ribosomal protein S5)
- MRPS7 (mitochondrial ribosomal protein S7)
- MTERF3 (mitochondrial transcription termination factor 3)
- NOL6 (nucleolar protein 6)
- PABPC4 (poly(A) binding protein cytoplasmic 4)
- PPHLN1 (periphilin 1)
- PPP2CA (protein phosphatase 2 catalytic subunit alpha)
- PPP2R2D (protein phosphatase 2 regulatory subunit Bdelta)
- PPP2R3A (protein phosphatase 2 regulatory subunit B''alpha)
- PRMT6 (protein arginine methyltransferase 6)
- PTCD3 (pentatricopeptide repeat domain 3)
- RALY (RALY heterogeneous nuclear ribonucleoprotein)
- RBM45 (RNA binding motif protein 45)
- RPAP2 (RNA polymerase II associated protein 2)
- SLBP (stem-loop histone mRNA binding protein)
- SMYD2 (SET and MYND domain containing 2)
- SRRT (serrate, RNA effector molecule)
- SUFU (SUFU negative regulator of hedgehog signaling)
- TACC3 (transforming acidic coiled-coil containing protein 3)
- TBC1D1 (TBC1 domain family member 1)
- TBCE (tubulin folding cofactor E)
- UPF1 (UPF1 RNA helicase and ATPase)
- VPS26B (VPS26 retromer complex component B)
- ZC3H18 (zinc finger CCCH-type containing 18)
